# anterior segment dysgenesis 1

Organism: Rattus norvegicus
Source: Rat Genome Database disease ontology annotations
Evidence codes: ISO sequence orthology

An anterior segment dysgenesis that has material basis in heterozygous mutation in the PITX3 gene on chromosome 10q24.

Genes annotated directly (2):
- Pitx2 (paired-like homeodomain 2): ISO from ClinVar PMID:25741868
- Pitx3 (paired-like homeodomain 3): ISO from OMIM

Identifier: DOID:0080606
Synonyms: ANTERIOR SEGMENT DYSGENESIS 1, MULTIPLE SUBTYPES; ASGD1
Parent terms: is a autosomal dominant disease; is a anterior segment dysgenesis
